GO term: cellular response to oxidative stress
Species: Saccharomyces cerevisiae S288C
Database: Gene Ontology annotations
Description: Any process that results in a change in state or activity of a cell (in terms of movement, secretion, enzyme production, gene expression, etc.) as a result of oxidative stress, a state often resulting from exposure to high levels of reactive oxygen species, e.g. superoxide anions, hydrogen peroxide (H2O2), and hydroxyl radicals.
Identifier: GO:0034599
Parent terms: is a response to oxidative stress; is a cellular response to chemical stress
Child terms with annotated genes: cellular response to reactive oxygen species (19); regulation of translation in response to oxidative stress (1); cellular response to hydroperoxide (1)
Aspect: biological process
Evidence codes: IBA biological aspect of ancestor; IDA direct assay; IEA electronic annotation; IGI genetic interaction; IMP mutant phenotype

Genes annotated directly (91):
- ZTA1 (NADPH:quinone reductase): involved in, IMP PMID:17497241
- GPX2 (glutathione peroxidase GPX2): involved in, IMP PMID:11445588; IBA
- SCO2 (putative thioredoxin peroxidase SCO2): involved in, IGI with SOD1 PMID:30593977; IEA
- FRM2 (type II nitroreductase): involved in, IGI with HBN1 PMID:19904831; IMP PMID:19904831; IEA
- TRX3 (Trx3p): involved in, IMP PMID:10037727
- RCK2 (serine/threonine protein kinase RCK2): involved in, IGI with PBS2, HOG1 PMID:15341652; IMP PMID:15341652; IMP PMID:16381815; IEA
- YBL055C (3'-5'-exodeoxyribonuclease): involved in, IMP PMID:15657035
- WHI2 (Whi2p): involved in, IMP PMID:12090248
- HSP31 (glutathione-independent methylglyoxalase): involved in, IMP PMID:17395014
- AIM25 (Aim25p): involved in, IGI with TOR1 PMID:27922823; IMP PMID:27922823
- SKN7 (kinase-regulated stress-responsive transcription factor SKN7): involved in, IMP PMID:17965252; IEA
- GRE3 (trifunctional aldehyde reductase/xylose reductase/glucose 1-dehydrogenase (NADP(+))): involved in, IGI with YDL124W PMID:17919749; IGI with YPR1 PMID:17919749; IGI with YJR096W PMID:17919749; IGI with GCY1 PMID:17919749
- GTR1 (Rag GTPase GTR1): acts upstream of or within, IMP PMID:35158208
- PIM1 (ATP-dependent Lon protease PIM1): involved in, IEA
- SNT2 (DNA-binding E3 ubiquitin-protein ligase SNT2): involved in, IDA PMID:23878396; IMP PMID:23878396
- GRX6 (glutathione-disulfide reductase GRX6): involved in, IGI with GRX7 PMID:18400945; IMP PMID:18400945; IBA
- NTG1 (bifunctional N-glycosylase/AP lyase NTG1): involved in, IMP PMID:19074198
- GRX5 (monothiol glutaredoxin GRX5): involved in, IMP PMID:10567543
- TIM18 (Tim18p): involved in, IMP PMID:17922641
- GND1 (phosphogluconate dehydrogenase (decarboxylating) GND1): involved in, IMP PMID:9480895
- TRR1 (thioredoxin-disulfide reductase TRR1): involved in, IGI with PRX1 PMID:15051715; IGI with DOT5 PMID:15051715; IGI with TSA2 PMID:15051715; IGI with AHP1 PMID:15051715; 1 more
- EOS1 (Eos1p): involved in, IMP PMID:17187761; IEA
- MCR1 (cytochrome-b5 reductase): involved in, IMP PMID:11420140
- SVF1 (Svf1p): involved in, IMP PMID:16034825
- SCO1 (Cu-binding protein SCO1): involved in, IGI with SOD1 PMID:30593977; IEA
- RHO5 (Rho family GTPase RHO5): involved in, IMP PMID:18216266
- GTR2 (Gtr2p): acts upstream of or within, IMP PMID:35158208
- HBN1 (putative nitroreductase): involved in, IEA
- GRX7 (glutathione-disulfide reductase GRX7): involved in, IGI with GRX6 PMID:18400945; IBA
- YPR1 (trifunctional aldehyde reductase/carbonyl reductase (NADPH)/glucose 1-dehydrogenase (NADP(+)) YPR1): involved in, IGI with GRE3 PMID:17919749; IGI with YDL124W PMID:17919749; IGI with YJR096W PMID:17919749; IGI with GCY1 PMID:17919749; 1 more
- TOR1 (phosphatidylinositol kinase-related protein kinase TOR1): involved in, IGI with AIM25 PMID:27922823
- AHP1 (thioredoxin peroxidase AHP1): involved in, IGI with PRX1 PMID:15051715; IGI with DOT5 PMID:15051715; IGI with TSA2 PMID:15051715; IGI with TSA1 PMID:15051715; 2 more
- TRM3 (tRNA (guanosine(18)-2'-O)-methyltransferase): involved in, IMP PMID:32053677
- ERV1 (flavin-linked sulfhydryl oxidase): involved in, IMP PMID:15989955
- DOT5 (thioredoxin peroxidase DOT5): involved in, IGI with PRX1 PMID:15051715; IGI with TSA2 PMID:15051715; IGI with AHP1 PMID:15051715; IGI with TSA1 PMID:15051715; 2 more
- TSA1 (thioredoxin peroxidase TSA1): involved in, IGI with PRX1 PMID:15051715; IGI with DOT5 PMID:15051715; IGI with TSA2 PMID:15051715; IGI with AHP1 PMID:15051715; 5 more
- YDL124W (aldo-keto reductase superfamily protein): involved in, IGI with GRE3 PMID:17919749; IGI with YPR1 PMID:17919749; IGI with YJR096W PMID:17919749; IGI with GCY1 PMID:17919749
- ASK10 (Ask10p): involved in, IGI with SSN8 PMID:14555478; IMP PMID:14555478
- GET3 (guanine nucleotide exchange factor GET3): involved in, IDA PMID:25242142
- FAP7 (nucleoside-triphosphatase): involved in, IMP PMID:10692169
- YHB1 (flavohemoglobin): involved in, IDA PMID:8810268; IDA PMID:9545281
- ATX1 (copper metallochaperone ATX1): involved in, IMP PMID:7731983
- YJR096W (aldo-keto reductase superfamily protein): involved in, IGI with GRE3 PMID:17919749; IGI with YDL124W PMID:17919749; IGI with YPR1 PMID:17919749; IGI with GCY1 PMID:17919749
- ALO1 (D-arabinono-1,4-lactone oxidase): involved in, IMP PMID:10094636; IEA
- GCY1 (glycerol 2-dehydrogenase (NADP(+)) GCY1): involved in, IGI with GRE3 PMID:17919749; IGI with YDL124W PMID:17919749; IGI with YPR1 PMID:17919749; IGI with YJR096W PMID:17919749; 1 more
- HSP12 (lipid-binding protein HSP12): involved in, IMP PMID:20797624
- SIT4 (type 2A-related serine/threonine-protein phosphatase SIT4): involved in, IMP PMID:18357452
- SRX1 (sulfiredoxin): involved in, IMP PMID:14586471; IBA; IEA
- YAP1 (DNA-binding transcription factor YAP1): involved in, IDA PMID:11056165; IEA
- GLR1 (glutathione-disulfide reductase GLR1): involved in, IMP PMID:8951820; IBA
- MTL1 (Mtl1p): involved in, IMP PMID:15637049; IGI with TOR1 PMID:20388713; IGI with RAS2 PMID:20388713; IMP PMID:20388713
- POS5 (NADH kinase): involved in, IMP PMID:7586028; IBA
- UGA2 (succinate-semialdehyde dehydrogenase (NAD(P)(+))): involved in, IMP PMID:11031268
- STB5 (Stb5p): involved in, IMP PMID:16914749
- GRX1 (dithiol glutaredoxin GRX1): involved in, IMP PMID:9571241; IBA; IEA
- CCP1 (cytochrome-c peroxidase): involved in, IMP PMID:10589830; IEA; IBA
- TRR2 (thioredoxin-disulfide reductase TRR2): involved in, IMP PMID:10037727
- MXR1 (peptide-methionine-S-sulfoxide reductase): involved in, IGI with MXR2 PMID:11929995; IMP PMID:11929995; IMP PMID:9275166; IBA; 1 more
- GRX2 (dithiol glutaredoxin GRX2): involved in, IMP PMID:9571241; IBA; IEA
- HCM1 (Hcm1p): involved in, IMP PMID:20847055
- AFG1 (Afg1p): involved in, IMP PMID:17430883
- RCK1 (putative serine/threonine protein kinase RCK1): acts upstream of or within, IGI with CAD1 PMID:15341652; IMP PMID:15341652; IMP PMID:39326682 | involved in, IBA; IEA
- MHR1 (mitochondrial 54S ribosomal protein mL67 MHR1): involved in, IMP PMID:19074198
- SCH9 (serine/threonine protein kinase SCH9): involved in, IMP PMID:17568771
- OCA1 (putative tyrosine protein phosphatase OCA1): involved in, IMP PMID:11408586
- ECM5 (Ecm5p): involved in, IMP PMID:23878396
- GAD1 (glutamate decarboxylase GAD1): involved in, IMP PMID:11031268
- HEF3 (translation elongation factor EF-3): involved in, IMP PMID:33260587
- TAH18 (NAPDH-dependent diflavin reductase): involved in, IDA PMID:19194512
- YKL069W (L-methionine (R)-S-oxide reductase): involved in, IMP PMID:19049972
- GRR1 (SCF ubiquitin ligase complex subunit GRR1): involved in, IMP PMID:29212878
- LOT6 (flavin-dependent quinone reductase): involved in, IMP PMID:17298444; IBA
- YBP2 (Ybp2p): involved in, IEA; IBA
- NQM1 (sedoheptulose-7-phosphate:D-glyceraldehyde-3-phosphate transaldolase NQM1): involved in, IMP PMID:25887987
- YAR1 (Yar1p): involved in, IMP PMID:15611164
- GRX4 (monothiol glutaredoxin GRX4): involved in, IMP PMID:10567543; IMP PMID:17074835
- MXR2 (peptide-methionine (R)-S-oxide reductase): involved in, IGI with MXR1 PMID:11929995; IMP PMID:11929995; IBA
- URM1 (ubiquitin-related modifier URM1): involved in, IMP PMID:14555475; IDA PMID:21209336
- TPO1 (polyamine transporter TPO1): involved in, IMP PMID:24136413
- PAD1 (phenylacrylic acid decarboxylase PAD1): involved in, IDA PMID:22204397
- YBP1 (Ybp1p): involved in, IEA; IBA
- RIM15 (protein kinase RIM15): acts upstream of or within, IMP PMID:38539794
- YRR1 (Yrr1p): involved in, IDA PMID:9767597; IGI with PDR3 PMID:9767597; IGI with SNQ2 PMID:9767597; IGI with PDR1 PMID:9767597; 1 more
- TSA2 (thioredoxin peroxidase TSA2): involved in, IGI with PRX1 PMID:15051715; IGI with DOT5 PMID:15051715; IGI with AHP1 PMID:15051715; IGI with TSA1 PMID:15051715; 2 more
- HYR1 (peroxiredoxin HYR1): involved in, IMP PMID:11445588; IBA
- SOD1 (superoxide dismutase SOD1): involved in, IMP PMID:24647101; IEA
- LTV1 (ribosome biogenesis protein LTV1): involved in, IMP PMID:15611164
- UBA4 (Uba4p): involved in, IMP PMID:14555475
- IML1 (GTPase-activating protein IML1): acts upstream of or within, IMP PMID:35158208
- NCE103 (carbonate dehydratase NCE103): involved in, IMP PMID:15096093; IBA
- DRE2 (electron carrier DRE2): involved in, IDA PMID:19194512

Genes annotated directly: involved in, IBA (6):
- CMK1 (calmodulin-dependent protein kinase CMK1)
- CMK2 (calmodulin-dependent protein kinase CMK2)
- GPX1 (glutathione peroxidase GPX1)
- HOG1 (mitogen-activated protein kinase HOG1)
- PRX1 (thioredoxin peroxidase PRX1)
- TDA1 (protein kinase TDA1)

Complexes and other annotated entities (1):
- TAH18-DRE2 complex: involved in, IDA PMID:19194512

Further genes annotated to more specific terms (16):
- AAT2 (aspartate transaminase AAT2)
- CCS1 (copper chaperone CCS1)
- CTA1 (catalase A)
- CTT1 (catalase T)
- CUP1-1 (metallothionein CUP1-1)
- CUP1-2 (metallothionein CUP1-2)
- DDR2 (Ddr2p)
- MRP1 (mitochondrial 37S ribosomal protein mS43 MRP1)
- MSN2 (stress-responsive transcriptional activator MSN2)
- MSN4 (stress-responsive transcriptional activator MSN4)
- NCL1 (tRNA (cytosine-C5-)-methyltransferase)
- RSM26 (mitochondrial 37S ribosomal protein mS42 RSM26)
- SDH8 (Sdh8p)
- SOD2 (superoxide dismutase SOD2)
- STE20 (mitogen-activated protein kinase kinase kinase kinase STE20)
- UBP2 (ubiquitin-specific protease UBP2)
